Organism: Canis lupus familiaris
Source: Gene Ontology annotations
Aspect: molecular function
Evidence codes: IEA electronic annotation

Genes annotated directly (2):
- CYP1A1 (cytochrome P450 family 1 subfamily A member 1): enables, IEA
- CYP2E1 (cytochrome P450 family 2 subfamily E member 1): enables, IEA

GO term: long-chain fatty acid omega-1 hydroxylase activity
Catalysis of the reaction: an (omega-1)-ethyl long-chain fatty acid + O2 + reduced [NADPH-hemoprotein reductase] = an (omega-1)-hydroxy-long-chain fatty acid + H+ + H2O + oxidized [NADPH-hemoprotein reductase. A long-chain fatty acid has an aliphatic tail containing 13 to 22 carbons.
Identifier: GO:0120319
Parent terms: is a fatty acid omega-1 hydroxylase activity
